GO term: cytochrome-b5 reductase activity, acting on NADH
Species: Homo sapiens
Database: Gene Ontology annotations
Description: Catalysis of the reaction: 2 Fe(III)-[cytochrome b5] + NADH = 2 Fe(II)-[cytochrome b5] + NAD+ + H+.
Identifier: GO:0090524
Parent terms: is a cytochrome-b5 reductase activity, acting on NAD(P)H
Aspect: molecular function
Evidence codes: EXP inferred from experiment; IEA electronic annotation

Genes annotated directly (1):
- CYB5R3 (cytochrome b5 reductase 3): enables, EXP PMID:10807796; EXP PMID:1400360; EXP PMID:15953014; EXP PMID:1898726; 4 more

Genes annotated directly: enables, IEA (4):
CYB5R5, CYB5R4, CYB5R2, CYB5R1
